# BLK (BLK proto-oncogene, Src family tyrosine kinase)

Organism: Homo sapiens
Source: KEA3, The Kinase Library library
Content: substrates predicted from peptide-array kinase motifs

Predicted substrates (70):
OSBPL11, SYNE2, CSNK2A2, SKAP1, GCSAM, ZCCHC3, MAGI1, CD46, VAV1, TJP2, FCER1G, FRK, VAV3, PTPRT, HSP90AA1, PBK, SKAP2, WNK4, LILRB1, CDK11A, LILRB2, LIME1, SHANK2, CDK3, FHIT,
U2SURP, PLCG2, SNRNP70, NDFIP2, SIT1, MCC, LSM14B, EPB41L5, LANCL1, PALS1, ADD2, CDK1, ARAP3, PPBP, KAT2B, CDK2, CLEC12B, RASA1, PI4KA, ARHGEF2, INPP5D, CDK5, RFTN1, ANKRD26, CDK16,
AXL, CDK11B, ARHGEF15, RRM1, KLC2, VAV2, RPL4, PCYOX1, PIEZO1, DAPP1, KAT2A, ARHGEF12, PTPN6, GTF2E1, EXPH5, SON, CDK17, ASAP2, AHNAK, MFAP1
